GO term: positive regulation of vitamin D receptor signaling pathway
Species: Sus scrofa
Database: Gene Ontology annotations
Description: Any process that activates or increases the frequency, rate or extent of vitamin D receptor signaling pathway activity.
Identifier: GO:0070564
Synonyms: positive regulation of VDR signaling pathway; positive regulation of vitamin D receptor signalling pathway; up regulation of vitamin D receptor signaling pathway; up-regulation of vitamin D receptor signaling pathway; upregulation of vitamin D receptor signaling pathway
Parent terms: is a regulation of vitamin D receptor signaling pathway; is a positive regulation of intracellular signal transduction
Regulates: positively regulates vitamin D receptor signaling pathway
Aspect: biological process
Evidence codes: IEA electronic annotation

Genes annotated directly: involved in, IEA (5):
- MN1 (MN1 proto-oncogene, transcriptional regulator)
- RXRA (retinoid X receptor alpha)
- METTL1 (methyltransferase 1, tRNA methylguanosine)
- SNW1 (SNW domain containing 1)
- VDR (vitamin D receptor)
